nicotinate transmembrane transporter activity
Saccharomyces cerevisiae S288C, Gene Ontology annotations

Enables the transfer of nicotinate from one side of a membrane to the other.

Identifier: GO:0090416
Parent terms: is a monocarboxylic acid transmembrane transporter activity
Aspect: molecular function
Evidence codes: IMP mutant phenotype

Genes annotated directly (1):
- TNA1 (Tna1p): enables, IMP PMID:10869563
